Organism: Homo sapiens
Source: BloodGen3 blood transcription modules
Method: co-expression across 16 blood transcriptome conditions

Genes (32):
ANO7 CDK10 CHML CPA5 CRAT CTSF FBLN2 FBXO3 GSTO2 HPCAL4 IRF2BP1 KCNG1 LCLAT1 LIPC LOC649009 LOC649679 LOC651380 MPND PEDS1 PHLPP1 SIT1 SLC22A17 SMPD1 SOS1 SYNE2
TRIM65 TSPYL2 TUBB7P ULK3 ZDHHC11 ZNF135 ZNF57

Module: M16.69 Lipid metabolism
Module aggregate: A4
